Organism: Homo sapiens
Source: ChEA3 tissue library, liver
Content: genes co-expressed with the factor in samples of this tissue

Co-expressed genes (300):
PHC3, SFT2D2, VPS13B, ZNF8, KMT2C, FRK, FSIP2, KPNA5, AGO3, ZNF417, ZNF445, MIPOL1, TNRC6B, ASTN2, ZNF562, NOPCHAP1, INTU, ASH1L, NEDD4, ODF2L, REV3L, ATP9B, RC3H1, RPAP2, ZSCAN30,
BRWD1, INO80D, ZNF776, TBC1D8B, BLTP1, GK5, BIRC6, UBN2, SMAD2, KANSL1, ZBTB37, TMEM182, ZNF91, ORC4, ZNF460, SHPRH, PEAK1, ADAMTSL3, GIGYF2, FAM241A, HTN1, BRAF, PCF11, MED13L, ASB3,
MDM4, TMEM212, ARID2, ATXN3, LCLAT1, SULT1B1, AL023806.1, WDPCP, FAM228B, GSG1, SHISA9, ZNF814, GABPB2, CCDC122, ZNF621, KIAA1328, ZNF736, AC012513.4, DDX50P1, KMT2A, ZNF587B, ZNF587, USP34, ZNF772, GRAMD4P3,
ZNF506, ZNF519, VPS13D, ATF7IP, ATAD2B, LPP, ZNF586, KAT6A, ANKRD36, WDFY3, TBCK, BDP1, SPG11, ARID1B, CLN5, VPS13C, PCDHA4, MAGI3, LCOR, C4orf36, ZNF793, CYSLTR1, RNF169, RASEF, SLC60A2,
ZNF26, ZBTB25, ZNF493, ZNF808, CCDC144BP, FTO, CCDC125, FRYL, ATXN1, EP300, LNPEP, PSMD10P1, LRRC57, ZNF407, UNC80, ASXL2, HLA-DQA1, LATS1, NF1, ZNF551, ZNF43, CFLAR, SPEN, SETD2, ZC3H11D,
RPS6KA5, MRTFB, RICTOR, NIPBL, RGPD8, PBX1, AFG2A, ZNF431, CYB5R5, MED13, TMEM45A, CLASP2, ZNF708, HECTD4, RP11-153M7.3, PARP15, RP11-497H16.5, RP11-188C12.2, BAZ2B, POU5F2, LRIG2, HELB, CFAP54, RBM28, ZFP14,
ZNF780B, ZNF891, ZNF440, NHLRC2, ZNF791, ZNF844, CHD9, CSPG4P12, ZNF527, RP11-1070B7.3, RP11-124L9.2, SLC35E3, ALMS1, NSD3, ZNF37BP, MBD5, NSD1, RAPGEF6, CPLANE1, OPHN1, TBC1D32, PGM5P2, LDHAL6CP, ZBED6, UTRN,
ATM, ZNF543, KDM5A, CTD-2245F17.3, ZFYVE16, NFAT5, GYG2P1, SMG1, NBEAL1, CCDC144A, BPTF, LRCH3, CCDC90B, ATRX, KAT6B, ACOT11, KLF8, DDHD1, ZNF292, POU2F1, EPB41L4A, SPDYE16, ZNF234, PATJ, LRBA,
ZNF347, STK33, FER, BCL2, ZNF609, SZT2, PRR14L, RP11-10O17.1, RP11-124L9.1, XRN1, MPV17L, CDC42EP3P1, ANKRD17, USP37, ZNF652, RP11-9J18.1, XPNPEP3, ZNF674, RBM12B, ZNF704, DNAH14, ACBD7, ATXN7, MTR, MAST4,
PPP1R12B, HNRNPA1P54, AAK1, ABI2, RP11-455G16.1, TCEANC2, ZNF829, CNOT4, TIGD1, WTIP, GOLGB1, ZNF850, FAM227A, ZNF471, MKRN5P, KIAA0825, CFAP69, RP5-1000K24.2, ZNF528, GADL1, FNIP1, MORC4, PCM1, MTRNR2L6, SPATA31G1,
ELK4, DYRK1A, POLR2J3, DDX6, ZNF418, ZNF254, ZNF766, MAB21L3, RP11-47I22.4, RALGAPA1, DICER1, RP11-274B21.1, ZNF141, ZNF426, CEP97, ARFGEF1, GPATCH2L, PEX26, SMG1P4, NIBAN3, SYNE2, USF3, MTRFR, FGF13, LINC02210,
STARD9, XKR9, BLOC1S6, EYS, ZNF678, DST, LRRTM4, YLPM1, GPALPP1, ZNF552, DMXL1, TET2, RP11-1023L17.1, TAF1, ZNF507, POMK, LRRC37A3, RP11-307A17.2, HMGN1P36, PUS7L, INTS6, AGO2, ZBTB8B, RP11-44D5.1, BMPR2

Transcription factor: ZNF264 (zinc finger protein 264)
